pyrimidine nucleotide-sugar transmembrane transporter activity
Gallus gallus, Gene Ontology annotations

Enables the transfer of a pyrimidine nucleotide-sugar from one side of a membrane to the other. Pyrimidine nucleotide-sugars are pyrimidine nucleotides in glycosidic linkage with a monosaccharide or monosaccharide derivative.

Identifier: GO:0015165
Parent terms: is a nucleotide-sugar transmembrane transporter activity
Child terms with annotated genes: UDP-galactose transmembrane transporter activity (1); UDP-glucose transmembrane transporter activity (2); UDP-glucuronate transmembrane transporter activity (2); UDP-N-acetylglucosamine transmembrane transporter activity (4); UDP-N-acetylgalactosamine transmembrane transporter activity (2); UDP-xylose transmembrane transporter activity (1)
Aspect: molecular function
Evidence codes: IEA electronic annotation

Genes annotated directly: enables, IEA (6):
LOC107050985, LOC121106450, SLC35A1, SLC35A3, SLC35A5, SLC35D1

Further genes annotated to more specific terms (5):
- A0A8V0XUZ9
- SLC35B1 (solute carrier family 35 member B1)
- SLC35B4 (solute carrier family 35 member B4)
- SLC35D3 (solute carrier family 35 member D3)
- TMEM241 (transmembrane protein 241)
